Organism: Homo sapiens
Source: Gene Ontology annotations
Aspect: biological process
Evidence codes: IEA electronic annotation; ISS sequence or structural similarity

Genes annotated directly (4):
- CEP290 (centrosomal protein 290): involved in, ISS PMID:16682973
- SOX9 (SRY-box transcription factor 9): involved in, ISS
- TCAP (titin-cap): involved in, IEA
- FGFR2 (fibroblast growth factor receptor 2): involved in, ISS

Further genes annotated to more specific terms (1):
- PROX1 (prospero homeobox 1)

GO term: otic vesicle formation
The process resulting in the transition of the otic placode into the otic vesicle, a transient embryonic structure formed during development of the vertebrate inner ear.
Identifier: GO:0030916
Synonyms: otocyst biosynthesis; otocyst formation
Parent terms: is a epithelial tube formation; part of otic vesicle morphogenesis
Child terms with annotated genes: otic placode formation (1)
